G415
Homo sapiens, Harmonizome dataset DepMap CRISPR Gene Dependency

Gallbladder Adenocarcinoma, NOS cell line (Cancer Dependency Map)

Link: https://depmap.org/portal/cell_line/ACH-001850
Set type: cell line
Association: gene-cell line associations by sensitivity of cell line to gene knockdown
Measurement: relative cell proliferation

Genes (335):
PRMT3, NEDD4L, PDCD2L, LRRC8C, ETS1, MUSTN1, FBXL12, PRKCE, PDE4D, FZD3, MGLL, KLF6, KCNJ10, MAP2K3, VCAM1, PNOC, FRA10AC1, INPP5A, PFN3, MORC2, AP2B1, NPBWR1, BRD9, PLEKHH3, HTRA4,
YES1, STIMATE, APOA2, TMEM201, PUS3, TPRA1, LIPE, HNRNPUL1, SCRIB, AIP, ADAMTS2, RCE1, SREBF2, CHIA, TMEM79, ZNF75A, NPC2, KRT19, ARL8B, PIANP, LRIG2, ARHGAP1, LRRC8B, CNFN, TMEM41A,
NHLH1, SAMHD1, TEKTL1, SLC25A22, TMED1, FOXRED2, NSD3, DHX29, PCNT, RNF5, GTF2IRD1, SYT17, KLHDC8B, KREMEN1, DDX43, APRT, TRIM4, TASOR, TXNL1, VASP, TTC24, PODXL2, USP38, GABRB2, NMUR2,
FDFT1, MYBL1, UBOX5, NUP188, PGP, RAF1, SELENOM, RPS6KA3, USP21, SPOCK2, MPHOSPH8, NUDCD2, C1orf52, AMER2, ZNF319, THRA, IFT122, KRT24, C19orf67, POMGNT1, ACKR1, AAAS, VPS8, CYB561D1, FRG1,
SLC35F1, APOC1, FMNL1, PPCDC, PDE8A, KCNA3, GPR6, BCKDK, AHNAK, TMEM270, GSTM5, RHBDD2, PGRMC2, SMPD3, MAPK1, GLS, TPM4, DCPS, ODR4, PKN3, CETP, C15orf61, TCF15, HPS1, C2CD4D,
FAAH, ATP6V0A1, TIMP4, CD53, CD300E, EOLA2, KRT84, TRPV5, ALKBH8, TM4SF4, SLC20A2, ANKRD17, LARP1, VPS39, ELF2, PAQR4, PINX1, SFI1, C22orf15, SPRING1, H3-5, TGFBRAP1, SLC25A44, CNTRL, TCHHL1,
RAPGEF1, MTCH1, TPM2, RBM5, ITPKA, BECN1, TECR, LKAAEAR1, CRIPT, PSMD10, JTB, SHOC2, KIF27, DNPH1, KDSR, MATCAP1, CCP110, SLC37A3, PLAA, PRDX1, BID, LRFN1, DCAF4, GAL3ST3, MFAP4,
APCS, TCL1B, MYO1C, SCUBE3, SLC4A1AP, BMAL2, RBBP7, CYRIB, MEGF8, YPEL1, RASAL1, GIGYF1, SLC27A1, CCDC6, SIVA1, CEP170B, EPS15L1, HMGXB3, SLC6A17, LIG1, RARA, SRSF5, PFN2, BICDL2, MEOX2,
SLC26A6, TRIM46, USF1, PRKCD, ELMO2, ZNF622, LRRC75B, SBK1, TBC1D2B, SDHA, PRR19, SH3TC2, CLVS2, KRT25, ABHD17C, FCRL1, P2RY11, SLITRK4, COL13A1, PTHLH, CD101, ATF7, EMP1, CNRIP1, PLVAP,
RAB5C, LUC7L2, GPATCH1, CLCC1, C3orf38, S100A8, G6PD, F2R, MCOLN2, LDHD, ALX3, DLGAP3, SMARCD1, PLAUR, DNAJC21, MAPRE1, CNP, COMT, PITRM1, GPR149, OR7G3, CD5, KCND3, KHSRP, GNPNAT1,
SLC38A2, LIN28A, SREBF1, TSPAN11, DCAF8, UBE3D, BRAF, PARN, LAMC3, PPDPFL, PFKFB4, CPNE4, PIAS1, CMIP, MYO10, KXD1, SEMG2, ATXN7L2, CNN2, PAX6, CYP1B1, DRC4, RIIAD1, SLC47A1, SP1,
MOV10, TRIR, ELOVL6, DNAJB8, DCC, OR7C2, VKORC1L1, ADAM11, CYTH4, PRPH, DMRTC2, PLEKHA3, FZR1, DLL3, RRAGC, C12orf57, YPEL3, CADM4, THOC6, MSRB1, SPATA45, ACSL3, ZNF394, CYB5R4, CCDC97,
GID4, KRTAP1-4, TIPARP, TSACC, SMS, B3GAT2, FASN, TIMM17A, MEX3B, NPC1, ARHGEF7, TM2D2, HSD3B2, PDCD6, PRSS50, SLC7A5, UCN2, PGM3, PBX2, TLCD3B, KRT4, BHLHA9, VPS45, PRRC2A, ARL5C,
PABIR1, JUN, GPBP1L1, CIRSR, CDK10, SNX14, UFL1, MED25, TEDC1, KCNN4
